Organism: Sus scrofa
Source: Gene Ontology annotations
Aspect: biological process
Evidence codes: IBA biological aspect of ancestor; IEA electronic annotation

Genes annotated directly (1):
- RTEL1 (regulator of telomere elongation helicase 1): involved in, IBA; IEA

Genes annotated directly: involved in, IEA (4):
- BLM (BLM RecQ like helicase)
- MSH6 (mutS homolog 6)
- MSH3 (mutS homolog 3)
- MSH2 (mutS homolog 2)

Genes annotated directly: involved in, IBA (4):
- H1-7 (H1.7 linker histone)
- H1-8 (H1.8 linker histone)
- H1-0 (H1.0 linker histone)
- H1-6 (H1.6 linker histone, cluster member)

Further genes annotated to more specific terms (28):
ABL1, ANKLE1, CGAS, FANCB, FBH1, FIGNL1, FIRRM, HELB, KAT5, KLHL15, KMT5A, MAD2L2, MAGEF1, PARP3, PLK1, PMCH, POLQ, RADX, RIF1, SENP3, SHLD1, SHLD2, SHLD3, SMCHD1, TERF2,
TERF2IP, TP53BP1, UBQLN4

GO term: negative regulation of DNA recombination
Any process that stops, prevents, or reduces the frequency, rate or extent of DNA recombination.
Identifier: GO:0045910
Synonyms: down regulation of DNA recombination; down-regulation of DNA recombination; downregulation of DNA recombination
Parent terms: is a regulation of DNA recombination; is a negative regulation of DNA metabolic process
Regulates: negatively regulates DNA recombination
Child terms with annotated genes: negative regulation of isotype switching (1); negative regulation of mitotic recombination (2); negative regulation of DNA recombination at telomere (2); negative regulation of double-strand break repair via homologous recombination (24)
